Set: HP_ELEVATED_CIRCULATING_CITRULLINE_CONCENTRATION
Species: Homo sapiens
Database: MSigDB 2026.2.Hs, Human Phenotype Ontology
Description: Elevated circulating citrulline concentration. The concentration of citrulline in the blood circulation is above the upper limit of normal. []
Exact source: HP:0011966

Members (5):
- AASS (aminoadipate-semialdehyde synthase)
- ASL (argininosuccinate lyase)
- ASS1 (argininosuccinate synthase 1)
- SLC25A13 (solute carrier family 25 member 13)
- SLC7A7 (solute carrier family 7 member 7)
